Disease: visceral heterotaxy 7
Species: Homo sapiens
Database: Alliance of Genome Resources disease annotations
Description: A visceral heterotaxy that is characterized by complex congenital heart malformations and/or situs inversus and caused by defects in the normal left-right asymmetric positioning of internal organs and that has material basis in homozygous or compound heterozygous mutation in the MMP21 gene on chromosome 10q26.
Identifier: DOID:0051021
Synonyms: HTX7; Visceral Heterotaxy 7, Autosomal
Parent terms: is a autosomal recessive disease; is a Visceroatrial Heterotaxy, Autosomal Recessive
Evidence codes: IAGP association of genotype and phenotype

Associated genes (1):
- MMP21 (matrix metallopeptidase 21): implicated, IAGP
